Organism: Sus scrofa
Source: Gene Ontology annotations
Aspect: biological process
Evidence codes: IEA electronic annotation

Genes annotated directly (3):
- NKX2-6 (NK2 homeobox 6): involved in, IEA
- SIX4 (SIX homeobox 4): involved in, IEA
- WNT10A (Wnt family member 10A): involved in, IEA

Further genes annotated to more specific terms (2):
INTU, CYP26B1

GO term: tongue development
The process whose specific outcome is the progression of the tongue over time, from its formation to the mature structure. The tongue is the movable, muscular organ on the floor of the mouth of most vertebrates, in many other mammals is the principal organ of taste, aids in the prehension of food, in swallowing, and in modifying the voice as in speech.
Identifier: GO:0043586
Parent terms: is a sensory organ development
Child terms with annotated genes: tongue morphogenesis (3); fungiform papilla development (1)
